Organism: Homo sapiens
Source: miEAA, GO Annotations indirect mature

microRNAs (63):
hsa-miR-590-5p hsa-miR-92b-3p hsa-miR-21-5p hsa-miR-424-5p hsa-miR-200a-3p hsa-miR-205-5p hsa-miR-422a hsa-miR-145-3p hsa-miR-8485 hsa-miR-17-5p hsa-miR-675-5p hsa-miR-144-3p hsa-miR-5590-3p hsa-miR-708-5p hsa-miR-583 hsa-miR-324-3p hsa-miR-574-3p hsa-miR-23b-5p hsa-miR-4290 hsa-miR-24-3p hsa-miR-340-5p hsa-miR-193b-3p hsa-miR-211-5p hsa-miR-491-5p hsa-miR-23a-3p
hsa-miR-4311 hsa-miR-29b-3p hsa-miR-195-5p hsa-miR-15b-5p hsa-miR-19b-3p hsa-miR-335-5p hsa-miR-338-5p hsa-miR-106b-5p hsa-miR-185-5p hsa-miR-122-5p hsa-miR-663a hsa-miR-1276 hsa-miR-145-5p hsa-miR-18a-5p hsa-let-7i-5p hsa-miR-130b-3p hsa-miR-18a-3p hsa-miR-142-5p hsa-miR-1-3p hsa-miR-3529-3p hsa-miR-519d-3p hsa-miR-633 hsa-miR-143-3p hsa-miR-20b-5p hsa-miR-16-5p
hsa-miR-20a-5p hsa-miR-146a-5p hsa-miR-106a-5p hsa-miR-497-5p hsa-miR-29b-1-5p hsa-miR-744-5p hsa-miR-199a-5p hsa-miR-130a-3p hsa-miR-93-5p hsa-miR-155-5p hsa-miR-323a-3p hsa-miR-15a-5p hsa-miR-92a-3p

microRNA set: regulation of miRNA transcription (GO:1902893)
